Organism: Homo sapiens
Source: ChEA3 tissue library, pancreas
Content: genes co-expressed with the factor in samples of this tissue

Co-expressed genes (300):
MGAT4A, ATP6V1B2, TMX4, ZMYND11, AMIGO1, BMI1, SH3GL2, PPP3CB, HCFC2, ZDHHC2, ALDH9A1, SCG2, CYB561D1, SYT13, PJA2, APH1B, DNAJC6, NAP1L2, SYT11, CLCN3, PAM, SCARB2, MEGF9, CERK, SNAP91,
KLHDC10, CPE, CPNE3, ANXA7, RAB9B, MAP6, ANKRD34C, ENPP4, ITFG1, RP11-554D14.2, RNF6, PPP2CB, CYP2U1, TUNAR, ZHX1, TUSC3, LMBRD1, GNG2, SLC4A10, TRIQK, SCAMP1, SCG3, LMBRD2, GPR27, TSPYL5,
TMED10, SLC30A8, NUDT12, NRCAM, VPS37A, BCL2L2, RCAN3, GCG, PLCXD3, HMGCLL1, SYBU, MTMR6, RCBTB1, HADH, UFL1, SYT4, PNMA2, TMCC3, ERLEC1, SPRYD3, MYO1D, PAPSS2, KIAA0408, NR3C2, DIRAS2,
PPM1E, KLHL2, VWA5A, PGRMC2, ARL15, EFR3A, RAB14, CNTN5, PPP1CB, NAP1L3, NR3C1, RCAN2, SERINC1, SCAMP5, RAB39B, SLC17A6, ARL1, NUCB2, BMP5, CMTM4, ZNF25, ARB2A, CALM1, NPTN, ERO1B,
NSF, PARM1, SLC6A17, GNAS, PRKAR1A, CPLX2, MAFB, SEC11C, RGL1, FOXO1, KIF5C, C6orf89, FAM47E-STBD1, PABPC1P4, UBL3, PCSK2, NAP1L5, GPR148, RRM2B, CSDE1, JAZF1, SARAF, DYNLL2, INA, CCDC47,
HOOK1, NDFIP1, PLCL2, GALNT8, GPRASP2, MEI4, SLC25A46, WI2-1896O14.1, SCG5, MARCHF8, G3BP2, CHRNB2, SEC22B, LAMP2, RASGRF1, CLCN4, PCSK1, GAD2, GOLM2, C14orf132, EDARADD, GPRASP1, KIDINS220, PREPL, AKAP11,
CASD1, TSPAN7, FMN2, SCGN, GLP1R, NAPB, AL049829.1, GOPC, ANKH, ATP8A1, RP11-554D14.4, TSPYL4, RAB3GAP1, MAN1A1, GPRASP3, AFTPH, SYT7, SLC39A6, SHISAL1, OCIAD1, PYROXD1, NOL4, TERF2IP, NEBL, PFKFB2,
ELAPOR1, GRSF1, GABRB3, PPM1L, ARL8B, LRP11, CASR, TRIM9, SLC16A9, DCTN4, CHGB, METTL14, MAGEE2, LDLRAP1, TAPT1, SIK2, SLC2A13, SSTR3, TMEM167B, NECAP1, ACLY, XBP1, GPR158, TMEM179, RNF13,
PLEKHF2, MXRA7, PTPRN, CERS6, PPP4R3B, SOCS5, AKAIN1, CDS2, PCDHGA2, GPD1L, ZHX3, TDP2, ADCY1, PNMA1, KIF3B, RCBTB2, ATP6V1E1, TMED7, SCOC, TTC39A, PRUNE2, CTNNA2, ENSA, SLC30A9, CD200,
PGBD5, RP5-1028K7.3, VAT1L, IGSF11, SLC7A2, ARFIP1, TMEM263, MORF4L1, RTL5, TMOD2, RNF180, ENPP2, SGCB, IFT46, SCP2, EID1, TPD52, GJD2, EPB41L3, TSHZ1, KCNMA1, MAGEE1, UBR3, CHM, ETNK1,
RRAGD, ARPP19, PAFAH1B1, NECTIN3, TMED8, PNMA8A, PTGDR2, WSCD2, EPM2AIP1, RRAGA, AP5M1, ZFYVE9, FNDC3A, RTN1, ATP6AP2, PPM1A, SV2A, SLC46A3, ATP6V1A, ZNF24, CRMP1, MAP3K15, RPRD1A, HNRNPH2, RIN2,
CPD, TM9SF2, ATP6V0A1, G6PC2, TMEM59, DLG2, NCKAP1, HDHD2, PABIR1, TPRG1L, SMAD4, STXBP5, MFSD6, SHISA6, EDEM3, UBE2QL1, SACM1L, ESR1, ALDH1A1, ATL1, CTD-3162L10.5, CLDN12, SEC62, UNC13A, KCNK16

Transcription factor: CREBL2 (cAMP responsive element binding protein like 2)
